# 5-formyluracil DNA N-glycosylase activity

Organism: Candida parapsilosis CDC317
Source: Gene Ontology annotations
Aspect: molecular function
Evidence codes: IEA electronic annotation

Catalysis of the removal of 5-formyluracil bases by cleaving the N-C1' glycosidic bond between the oxidized pyrimidine and the deoxyribose sugar.

Genes annotated directly (1):
- NTG1 (bifunctional N-glycosylase/AP lyase): enables, IEA

Identifier: GO:0034042
Synonyms: 5-foU DNA N-glycosylase activity
Parent terms: is a oxidized pyrimidine nucleobase lesion DNA N-glycosylase activity
